Malaria, Falciparum
Homo sapiens, Comparative Toxicogenomics Database

Identifier: MESH:D016778

Therapeutic target genes (1):
- BSG (basigin (Ok blood group)): PMID 22080952, 26195724

Marker or mechanism genes (4):
- CLEC11A (C-type lectin domain containing 11A): PMID 19884328
- FAS (Fas cell surface death receptor): PMID 21625619
- CR1 (complement C3b/C4b receptor 1 (Knops blood group)): PMID 11724985, 9230440
- HBB (hemoglobin subunit beta): PMID 20305663
